Organism: Bos taurus
Source: Gene Ontology annotations
Aspect: biological process
Evidence codes: IEA electronic annotation; ISS sequence or structural similarity

Genes annotated directly (3):
- DHX9 (DExH-box helicase 9): involved in, IEA; ISS
- PRRC2A (proline rich coiled-coil 2A): involved in, IEA
- PRRC2C (proline rich coiled-coil 2C): involved in, IEA

Further genes annotated to more specific terms (22):
- A0AAF6DM04
- ALKBH3 (alkB homolog 3, alpha-ketoglutarate dependent dioxygenase)
- CNBP (CCHC-type zinc finger nucleic acid binding protein)
- CPEB2
- CSDE1 (cold shock domain containing E1)
- DAP (death associated protein)
- DAPL1 (death associated protein like 1)
- DHX36 (DEAH-box helicase 36)
- EIF2AK2
- GH1 (growth hormone 1)
- HNRNPD (heterogeneous nuclear ribonucleoprotein D)
- IMPACT (impact RWD domain protein)
- METTL3 (methyltransferase 3, N6-adenosine-methyltransferase complex catalytic subunit)
- PABPC1
- PARP16 (poly(ADP-ribose) polymerase family member 16)
- PIWIL2 (piwi like RNA-mediated gene silencing 2)
- PKM (pyruvate kinase M1/2)
- PKP1 (plakophilin 1)
- RPL13A (ribosomal protein L13a)
- SH3BGRL (SH3 domain binding glutamate rich protein like)
- SYNCRIP
- YTHDF2 (YTH N6-methyladenosine RNA binding protein F2)

GO term: regulation of cytoplasmic translation
Any process that modulates the frequency, rate or extent of cytoplasmic translation.
Identifier: GO:2000765
Parent terms: is a regulation of translation
Regulates: regulates cytoplasmic translation
Child terms with annotated genes: regulation of cytoplasmic translational initiation (6); regulation of cytoplasmic translation in response to stress (1); negative regulation of cytoplasmic translation (7); positive regulation of cytoplasmic translation (11)
